Organism: Homo sapiens
Source: Enrichr library SubCell BarCode
Set type: proteins located in a subcellular compartment
Resource: http://www.subcellbarcode.org/

Genes (543):
ABCD1, ABCD3, ABHD16A, ABHD3, ACAA1, ACAD11, ACOT4, ACOT8, ACOX1, ACOX3, ACSL1, ACSL4, ACTA1, ACVR1B, ADGRG6, AGA, AGPS, AGRN, AIFM2, AKAP11, ALDH3B1, ALG8, AMACR, AMER1, AMFR,
AMIGO2, ANKIB1, ANKLE2, ANO8, ANXA9, APBB2, APC2, APLP2, APOC3, APOL2, APP, ARHGAP39, ARL1, ARL4C, ARL5A, ARTN, ASAH1, ATF6, ATP6AP2, ATRAID, ATRN, AUP1, B2M, B3GNT1, BAD,
BAG2, BAIAP2, BASP1, BFAR, BLK, BLTP2, BMPR2, BRF2, BTBD8, C15orf62, C19orf25, CACHD1, CACNA2D2, CACNG4, CAT, CCDC134, CCDC138, CCDC80, CD83, CDC42BPA, CDCA3, CDK5RAP2, CELSR3, CEP164, CEP295,
CEP350, CEP95, CERS2, CERS5, CILK1, CLCA2, CLDN12, CLDN3, CLMN, CNKSR3, CNOT6, CNOT6L, CNP, COQ3, COQ4, COQ7, CORO2A, CPE, CPM, CREB3, CREB3L4, CREG1, CRTAP, CSF2RA, CSNK1A1,
CTSD, CTSK, CTSS, CTSV, CUX1, CYBC1, CYBRD1, CYP1B1, CYP2R1, CYSTM1, DAG1, DAP3, DECR2, DENND2D, DERL1, DGAT1, DHDDS, DHRS1, DHRS4, DLD, DLG5, DLST, DMRTA1, DNAJB11, DNAJB9,
DNAJC10, DNAJC14, DNAJC3, DNASE1L1, DOCK9, DPAGT1, DPM3, DRAM2, DYSF, ECI2, EDEM1, EDEM2, EDEM3, EFCAB11, EFEMP1, EHBP1L1, EHHADH, ELFN2, ELOVL7, EMC1, EMC6, EMC7, EMC8, EPHA4, EPS8,
ERP44, ERV3-1, EXPH5, F11, FAM171B, FAM20B, FANCF, FARS2, FASTKD3, FAT1, FGFR1OP2, FGFR2, FGFR3, FGFRL1, FMNL1, FOS, FOXRED2, FREM2, FXYD5, GALC, GAS6, GBA2, GCNT3, GDF15, GET1,
GK5, GM2A, GNPAT, GNPTG, GOLGA1, GPC1, GPC6, GRID1, GUSB, GXYLT1, HACL1, HERPUD2, HGFAC, HMGCR, HMOX1, HOXD8, HS3ST1, HS6ST1, HS6ST2, HS6ST3, HSD17B4, HSPA13, HTATIP2, IGF2, IGSF8,
IGSF9, IL33R, IL6R, INF2, INHBB, IP6K1, ITPR1, ITPRID2, JAG1, JKAMP, JOSD1, JPH1, KALRN, KANK2, KCNK2, KCNMA1, KGD4, KIAA1549L, KIF14, KLF13, KLHDC7A, KLK6, KRAS, LAMB3, LAMC1,
LAMC2, LCN2, LFNG, LGALS3BP, LGALS8, LIN7A, LIPH, LLGL2, LMLN, LONP2, LRG1, LRP4, LRP5, LRRC7, LSR, LTBP1, LY6E, LYPD1, MAGT1, MANBAL, MARCHF6, MARCHF7, MBP, MBTPS1, METTL17,
METTL8, MGRN1, MGST2, MICAL2, MIEF2, MLPH, MMP1, MMP10, MOGS, MRM1, MRPL1, MRPL10, MRPL15, MRPL16, MRPL18, MRPL19, MRPL2, MRPL21, MRPL22, MRPL27, MRPL28, MRPL3, MRPL33, MRPL37, MRPL38,
MRPL39, MRPL4, MRPL40, MRPL42, MRPL44, MRPL48, MRPL50, MRPL51, MRPL53, MRPL55, MRPL9, MRPS11, MRPS12, MRPS15, MRPS16, MRPS18B, MRPS18C, MRPS2, MRPS22, MRPS23, MRPS24, MRPS26, MRPS27, MRPS28, MRPS30,
MRPS31, MRPS33, MRPS34, MRPS35, MRPS5, MRPS7, MRPS9, MSLN, MT-ATP8, MTDH, MTERF2, MTERF3, MTG1, MTRFR, MUC16, MUC20, MYO5C, NAGLU, NAPEPLD, NAT14, NEK2, NEO1, NET1, NETO1, NGRN,
NHERF2, NHSL3, NID2, NME4, NOA1, NOCT, NOMO2, NOTCH1, NOTCH3, NPDC1, NPTXR, NR2C1, NR2F6, NR4A2, NRG1, NRP2, NSUN4, NUDT12, NUMB, NUMBL, OGDH, OGFOD3, OLFML2A, OSBPL8, P3H1,
P3H2, P4HA1, P4HA2, PAFAH2, PALS1, PAM, PAOX, PAQR7, PBXIP1, PCDH1, PCDH7, PCDHA4, PCDHB11, PCDHB13, PCDHGA8, PCNT, PCNX4, PCSK6, PDGFB, PDGFD, PDHA1, PDHB, PDHX, PECR, PEX13,
PEX16, PGRMC1, PHYH, PIAS1, PIGH, PIGM, PIGQ, PIGX, PIMREG, PIP5K1A, PITPNM1, PITPNM2, PITPNM3, PKMYT1, PLA2G12A, PLAU, PLCB4, PLCXD1, PLD3, PLEC, PLLP, PLOD1, PLP2, PNPLA7, POLRMT,
PPP1R15B, PPP1R16A, PRDM4, PRDX4, PREB, PRICKLE1, PRRG1, PSAP, PTCD3, PTGES, PTPRM, PTPRS, PTPRU, PXDN, QPCTL, QSOX1, RAB11B, RAB21, RAB23, RAB31, RAB33B, RAB5A, RAB8A, RANBP6, RBFA,
RCN2, RDH10, RETSAT, RFNG, RFT1, RHBDD2, RHOG, RNASEH1, RNASET2, RND3, RNF130, RNF19A, RRBP1, RUSF1, S1PR5, SACK1B, SACM1L, SCAP, SCP2, SDF2, SDF2L1, SDHC, SDK1, SELENON, SEMA3E,
SEMA4B, SEMA4F, SERPINB7, SERPINI1, SGCE, SGSH, SHISA5, SLC16A14, SLC25A17, SLC2A10, SLC35B1, SLC35F2, SLC39A11, SLC41A3, SMPD1, SNAP25, SNX29, SOX21, SPAG4, SPATA6, SPECC1, SPOCK1, SPP1, SPRED1, SPTLC1,
SQSTM1, SRC, SRPX2, STARD9, STC2, STON2, STX17, STYK1, SYTL1, SYTL5, TAOK2, TAPBP, TBX6, TCF25, TENT2, TGFB1, TGFBR1, THSD7A, TLCD3A, TLR1, TMCC1, TMEM131L, TMEM132A, TMEM59, TMEM62,
TMEM68, TMUB1, TNFSF10, TOMM40L, TOP3A, TOR1B, TOR2A, TOR3A, TOR4A, TPBG, TPP1, TRAIP, TRIM29, TRIM32, TSKU, TSPAN13, TXNDC11, TXNDC16, TYSND1, UBE4A, UBL3, UGGT2, UHMK1, USP31, USP46,
VGLL1, VPS13B, VWA5B2, WDR20, WDR31, WDR48, WNT5A, WNT7A, XXYLT1, ZBED5, ZBTB45, ZBTB8A, ZDHHC24, ZFYVE27, ZNF568, ZNF580, ZNF614, ZNRF1

Gene set: H322 Secretory S3 30609389
